# monocarboxylic acid metabolic process

Organism: Homo sapiens
Source: Harmonizome dataset GO Biological Process Annotations 2015
Set type: biological process

The chemical reactions and pathways involving monocarboxylic acids, any organic acid containing one carboxyl (COOH) group or anion (COO-). (Gene Ontology, GO_0032787)

Genes (466):
GGT6 CBR4 PDK3 HACD2 PCK2 P4HA2 UGT2B11 SLCO1A2 TYRP1 MPC1 GCDH FCER1A MTHFD1L HK3 RNPEPL1 TLR2 SULT2A1 ABCD2 UGT1A7 PTGR2 PRKAA1 ACOX1 ACAA1 HACD4 NCAN
AOPEP MSMO1 UGT1A8 LIPT2 GAD1 PEX2 FABP3 PRDX4 VCAN SLC22A4 ACSM1 SLCO1B1 ANGPTL3 ACOX2 SNCA FTCD AKR1A1 PFKFB1 AKR1C1 CYP8B1 SPHK1 CD74 CPT1B CRYL1 BGN
EDN2 ACSF2 GPAM ERO1B UST HACD1 SLC27A4 CYP7B1 PPARG ENO3 DHRS9 NDUFS6 MPC2 ELOVL3 EGLN2 ACACB ALKBH7 ELOVL4 HAL DSE SCD5 CSPG5 BTD GAPDHS PLA2G4F
PTGDS ACOT11 PFKP ACSL6 ELOVL1 UGT1A5 ALOX15 PCCB PECR AGXT HADHA SLC27A1 PC STAT5A LTC4S ABCD1 FADS2 UGT2B28 HPGDS GPAT4 BCAN AGMO LPIN3 UGT1A6 LIPE
ADIPOR1 NPC1 PDPN LYPLA2 GGT7 PTGIS SLC16A3 PFKFB2 SLC16A8 NR1H4 ENO1 UROC1 PEX13 DAGLA PRKAA2 DSEL CYP2C8 ACSM6 ME3 ACOT7 ACSL5 ACSM2A AASDH KMO ACADSB
UGT3A1 PDHX CPT2 MAPK14 PARK7 DLAT RNPEP OLAH ADH7 MLYCD GGTLC1 EGLN3 OXSM PRKAG1 DAGLB CYP2C18 UGT1A4 IDO1 AMDHD1 ALOX5 DEGS1 PGAM4 LTA4H ADIPOR2 UGT3A2
PDK4 PRODH LEP GGT1 CHST14 HACL1 UGT1A10 HAAO PTGES3 AGXT2 STRA6 UGT1A9 CYP4F8 BPGM ALOX12B GAPDH GPI HAO2 PHYH BCO2 TPI1 SC5D ELOVL6 PLA2G4A SLC16A1
DECR2 HAO1 DPEP1 MCEE UGT1A1 MCCC2 SLC27A5 RDH10 UGT8 AKR1C4 LIPC AKR1C2 DAO CYP7A1 CH25H MCCC1 DLD P4HB PON3 ENO2 PDHA2 ACOT8 PFKL ABHD5 FASN
ACADM HACD3 PNPLA8 MAPKAPK2 GGT5 ECHDC2 CYP2S1 CYP2E1 GGTLC2 FA2H CYP46A1 PEX7 ECH1 EDN1 ALOX15B CYP1A2 ACOT2 PRKAR2B MMAA ACSF3 PKM AACS LPL PDPR PGAM1
CYP39A1 CPT1C NDUFAB1 PLA2G1B SLC27A6 SYK SCD LPIN2 KYNU ALOXE3 MMUT CRTAP HK1 BDH2 LDHC SSTR4 HSD3B7 PRKAG3 AS3MT ACADS FADS3 ALOX12 CPT1A PDZD11 SLC10A2
ALDH5A1 ALDOA ACSS1 CROT ABCD3 SLC5A6 ETFDH IGF1 HLCS EGLN1 ALB PLA2G3 UGT2B15 SLC25A17 SCPEP1 PTGES CRABP2 SLC27A2 UGT2B17 CBR1 ALDH9A1 CYP2F1 MECR PGK1 CYP2A7
POR ADPGK PLA2G4C PDP1 PRKAG2 CYP26C1 PGD ACAA2 PDK1 ACOD1 NR5A2 GRHPR LIAS CYP1B1 GPX1 ALOX5AP TECR ATP8B1 PPP2R5D UCP3 PLA2G10 ALDOC HADHB ACSS2 PLA2G5
ALDOB IDH2 HPGD TH TBXAS1 AKR1C3 IDUA CYP2A13 PDP2 SCP2 MYO5A STAR ERO1A LYPLA1 LDHA MGLL ACSM5 GCK PDK2 CYP4V2 THEM5 PPARA ACSBG2 ACACA MGST2
PGM1 ACSM2B QKI ABCC3 HADH ARV1 ABCC1 NCF1 PTGES2 AKR1D1 UGP2 PGK2 CHST12 PRG3 SRR ACSL1 THEM4 SESN2 LRAT ABAT PLP1 LPIN1 C3 ELOVL7 ALDH1A2
CSPG4 SLC27A3 CYP26B1 UGT2B10 IDNK PTGS1 ACSL4 HOGA1 THNSL2 PDHA1 PRKAB2 TNXB MCAT DHTKD1 PLA2G15 CYP2J2 CYP27A1 BRCA1 ACSM4 ABCB11 EHHADH CYP2B6 PFKM PCCA P4HA1
SHMT1 TMLHE FAXDC2 BSG PKLR PRXL2B GLYAT DECR1 PGAM2 GOT2 MIF PCK1 PTGR1 TNFRSF1A STAT5B PRKAB1 ACSL3 PTGS2 MORC2 PPARD OGDHL CYP4F2 UGT2A3 CYP2U1 CYP26A1
FADS1 SDS IDH1 ACOT4 SLC35D1 HTT CYP4A11 UGDH XBP1 ALDH4A1 PFKFB3 PPARGC1A GBA2 ACSBG1 UGT2B4 HSD17B8 SLCO1B3 ACOT12 CYP4F12 ALDH8A1 FADS6 ADIPOQ ECHS1 CYP1A1 ACADVL
SLC10A1 PER2 OGDH EPHX2 ALDH1A3 HKDC1 CYP2D6 ACOX3 HSD17B4 ACOXL ECI1 HIF1A FABP6 FAAH CYP2A6 ACOT1 ACAD11 CYP2C19 SLC1A3 PFKFB4 PDHB CYP2C9 GHR AMACR UGT2B7
PHGDH ELOVL5 GPX4 HK2 CRAT BBOX1 ACADL LDHB BAAT CYP4F3 SGPL1 ELOVL2 HSD17B12 UGT1A3 DCN ACSM3

Link: http://amigo.geneontology.org/amigo/term/GO:0032787
